Organism: Homo sapiens
Source: ChEA3 tissue library, other lower GI
Content: genes co-expressed with the factor in samples of this tissue

Co-expressed genes (300):
RP11-303G3.6, PGBD4P3, DEFB109D, CTD-2547E10.6, OR5BK1P, OOSP1, IMPA1P1, RP11-50E11.2, RP11-382B18.5, AP002884.2, DEFB109B, RP11-84A14.6, BMS1P7, RP11-440I14.4, RP11-586K12.13, PDZK1P1, NBPF5P, MOXD2P, SLC25A24P1, RP11-83J16.3, RP11-128B16.5, BP-2171C21.2, HCG27, AKR1C8, TRGV1,
AC096579.13, PKD1L3, ANTXRLP1, AC025263.3, MRPS6P2, CEACAM20, CDRT15, TRGV3, AC010547.9, RP11-23J9.6, GS1-600G8.4, RBMY2TP, RP11-403I13.9, RP11-15B24.3, CH17-478G19.2, TRBV27, RP11-369J21.13, RP11-403I13.4, RP11-345F18.1, CCDC196, ENPP7P7, ATXN3L, RP11-262H14.11, VENTXP6, BMS1P3,
API5P2, PPP1R2P1, AC007228.8, TMEM247, RP11-141C7.5, GPR79P, CYP4F23P, RPL23AP1, CD99P1, ENPP7P3, RP11-756A22.7, UOX, RNY4P13, ENPP7P4, CTXN2, NBPF4, HMGN2P47, LRRC77P, RP11-885B4.2, CPLX3, RP11-690I21.3, PFN1P3, AP1B1P1, RP11-123K3.4, RP5-1059H15.1,
SNX18P26, KRT89P, RP11-481L19.3, AC144568.4, ANTXRL, RP11-69H7.2, AC130709.1, TRGV4, RP11-481L19.2, AC010642.2, NBPF7P, HSFY2, ST3GAL1P1, RP11-343C2.9, UBE2L2, OR8B1P, PTMAP4, RP11-64D22.5, OR5BT1P, HMGN2P28, XX-FW81066F1.2, RBMY2EP, CCDC179, RP11-157L3.6, SPTLC1P1,
ZBTB32, SMURF2P1, ENPP7P2, FAM187B2P, RP11-1223D19.2, NIPA2P1, PRSS51, UBE2L4, SULT1A3, RP11-495P10.10, RP11-100G15.12, OR10Y1P, TRBV11-1, LILRP2, BMS1P21, NBPF6, PPP1R2, AC090958.5, AC073464.7, C5orf67, RP11-550I24.3, CTC-250P20.2, RP11-505K9.4, FAM74A3, CTD-2313N18.7,
RP13-210D15.9, IFNWP19, RP5-937E21.8, MYH1, MALL, RP11-12A20.11, PFN1P4, SERPINA15P, RPS21P4, PARP4P3, RP1-172N19.1, RP11-474N8.9, RP11-508N22.9, NLRP3P1, ESRRAP2, HMGN2P20, TRGV5, RP11-141C7.2, ZBTB45P1, RP11-741G21.1, SLC6A21P, PFN1P9, GOLGA8M, HCG22, RP11-402G3.5,
RP3-465N24.5, AP005242.1, FAM238A, FADS2B, AC114737.3, GLUD1P6, RP11-77K12.5, SLC25A24P2, LY6L, RP11-23J9.7, AC007283.4, KCNJ10, PHB1P8, MYADML2, FAM25A, RP11-848G14.2, OR5BA1P, RP11-529I21.2, BTG1P1, SEC16B, RP11-536C10.20, AC027682.1, PAGE5, RP11-236F9.2, HNRNPA1P7,
RPL23AP18, RP11-433C9.3, RP4-614O4.11, RP5-875O13.7, NME2P1, BMS1P2, CTD-2134P3.2, ALPP, XKR7, FMO2, AC005779.2, HNRNPA1P17, MT1CP, ACSM4, RP11-453E17.3, FBP2, RP11-55J15.2, RPSAP41, IL36RN, STRIP1, RBBP4P2, AC213203.1, CTC-295J13.3, OR2A1, RP11-206L10.8,
PCBP2P1, XXBAC-BPG181B23.6, FOXD3, SMIM35, RP11-454P7.3, RP11-392E22.5, RP11-214K3.25, RP11-495P10.9, SIGLEC6, PARGP1, ABCB1, AC093724.2, OR8T1P, FAM27B, ACTN3, RP11-58C22.1, HNRNPA1P9, NUP210P3, AC243587.1, HMGN2P5, MGAM2, TRBV11-3, HNRNPA1P62, RP11-478C6.2, PTCHD3P1,
RP11-250H24.2, SVIL2P, MED28P7, RPL23AP51, RP5-875O13.6, RP11-368M16.7, RP11-576N17.3, HMGN2P27, FAM25G, CTC-479C5.6, FAM91A3P, TRGV2, OR2A42, RPL7P60, UBE2Q2P6, RP11-574E24.3, RP11-40F6.1, SNX18P2, PFN1P6, CALR4P, RP11-702H23.2, CYP4F25P, AF213884.1, CRHBP, AC055876.1,
OR52H2P, AF011889.5, PPP2R2D, GS1-259H13.13, RPS9P1, LMAN1L, KRTAP5-2, MRPL35P2, RPL23AP11, HMGN2P35, RP11-212P7.1, IDSP1, PDXDC1, PIK3R6, CHRNB2, PCBP2, RP11-98L12.2, RP11-403P17.5, RP11-23J9.3, DEFB131A, FIGNL2, RP11-215A19.2, TMEM238L, PRAC2, SPDYE18,
ZNF839P1, RP11-131M6.1, PFN1P10, SUGT1P1, ACKR5, RP11-723O4.3, ZP3RP, AP003419.11, RP3-511B24.5, RP11-193F5.4, RP11-146B14.1, PGAM2, SMIM2, CSPG4P13, IGHVII-44-2, NBPF22P, DEFB109A, RP11-1281K21.2, OR2U1P, OR52V1P, MT1DP, HNRNPA1P33, RP11-12A20.13, RP11-72I2.1, TLX1

Transcription factor: ZNF705E (zinc finger protein 705E, pseudogene)
